Organism: Homo sapiens
Source: miEAA, miRWalk GO mature

microRNAs (17):
hsa-let-7a-5p, hsa-miR-1-3p, hsa-miR-106a-5p, hsa-miR-124-3p, hsa-miR-125b-5p, hsa-miR-146a-5p, hsa-miR-155-5p, hsa-miR-192-5p, hsa-miR-199b-5p, hsa-miR-21-5p, hsa-miR-215-5p, hsa-miR-26b-5p, hsa-miR-335-5p, hsa-miR-34a-5p, hsa-miR-375-3p, hsa-miR-504-5p, hsa-miR-98-5p

microRNA set: GO0042698 ovulation cycle
